Steatorrhea
Rattus norvegicus, Rat Genome Database disease ontology annotations

A condition that is characterized by chronic fatty DIARRHEA, a result of abnormal DIGESTION and/or INTESTINAL ABSORPTION of FATS.

Identifier: DOID:9003711
Synonyms: Fatty stool
Parent terms: is a intestinal disease; is a Malabsorption Syndromes
Child terms with annotated genes: Primary Bile Acid Malabsorption (2)
Evidence codes: ISO sequence orthology

Genes annotated directly (2):
- Cftr (CF transmembrane conductance regulator): ISO from ClinVar PMID:16199547
- Scnn1g (sodium channel epithelial 1 subunit gamma): ISO from ClinVar PMID:12473862

Further genes annotated to more specific terms (2):
Slc10a2, Slc51b
